Organism: Saccharomyces cerevisiae
Source: YeastEnrichr library KEGG 2019
Set type: genes taking part in a curated pathway

Genes (14):
PHO3, FMN1, DIA3, PHO12, RIB5, RIB7, RIB4, RIB2, LTP1, RIB3, FAD1, PHO5, PHO11, RIB1

Gene list: Riboflavin metabolism
